Organism: Drosophila melanogaster
Source: FlyBase phenotype annotations (phenotypic class, or the anatomical structure affected)

Genes whose perturbation gives this phenotype (1):
- Ubx (Ultrabithorax): Ubx<abx-1> (adult stage, dorsal); Ubx<abx-2> (adult stage, dorsal); Ubx<abx-2> (adult stage, ventral); 1 more

Phenotype: larval metathoracic intersegmental nerve
Larval intersegmental nerve of the metathoracic segment. Similar to the A1-A7 nerves, it has two roots; an anterior root that is formed by neurons of the anteriorly adjacent neuromere, and a posterior root, that is formed by neurons of the same neuromere as the nerve (Campos-Ortega and Hartenstein, 1997). Proximally it shares a glial sheath with the segmental nerve (Campos-Ortega and Hartenstein, 1997). It receives a branch from the metathoracic lateral sensory cluster (Campos-Ortega and Hartenstein, 1997). Its main trunk continues dorsally and innervates the dorsal sensory cluster and dorsal musculature (Campos-Ortega and Hartenstein, 1997).
Identifier: FBbt:00002142
Synonyms: metathoracic anterior fascicle
Parent terms: is a larval intersegmental nerve; is a metathoracic nerve; part of larval metathoracic segment
